VRK1
Homo sapiens, Harmonizome dataset KEA Substrates of Kinases

vaccinia related kinase 1. This gene encodes a member of the vaccinia-related kinase (VRK) family of serine/threonine protein kinases. This gene is widely expressed in human tissues and has increased expression in actively dividing cells, such as those in testis, thymus, fetal liver, and carcinomas. Its protein localizes to the nucleus and has been shown to promote the stability and nuclear accumulation of a transcriptionally active p53 molecule and, in vitro, to phosphorylate Thr18 of p53 and reduce p53 ubiquitination. This gene, therefore, may regulate cell proliferation. This protein also phosphorylates histone, casein, and the transcription factors ATF2 (activating transcription factor 2) and c-JUN. [provided by RefSeq, Jul 2008] (NCBI Entrez Gene Database, 7443)

Link: http://www.ncbi.nlm.nih.gov/gene/7443
Set type: kinase
Association: substrate-kinase associations from low-throughput or high-throughput phosphoproteomics data
Measurement: association by data aggregation

Genes (8):
ATF2 BANF1 H3C1 H3C12 JUN PLK3 TP53 VRK1
